Gene list: prkce
Organism: Homo sapiens
Source: Harmonizome dataset GeneRIF Biological Term Annotations
Set type: biological term
Association: gene-biological term associations from literature-supported statements describing functions of genes
Measurement: association by literature curation
protein kinase C, epsilon. Protein kinase C (PKC) is a family of serine- and threonine-specific protein kinases that can be activated by calcium and the second messenger diacylglycerol. PKC family members phosphorylate a wide variety of protein targets and are known to be involved in diverse cellular signaling pathways. PKC family members also serve as major receptors for phorbol esters, a class of tumor promoters. Each member of the PKC family has a specific expression profile and is believed to play a distinct role in cells. The protein encoded by this gene is one of the PKC family members. This kinase has been shown to be involved in many different cellular functions, such as neuron channel activation, apoptosis, cardioprotection from ischemia, heat shock response, as well as insulin exocytosis. Knockout studies in mice suggest that this kinase is important for lipopolysaccharide (LPS)-mediated signaling in activated macrophages and may also play a role in controlling anxiety-like behavior. [provided by RefSeq, Jul 2008] (NCBI Entrez Gene Database, 5581)

Genes (7):
- KEAP1 (kelch like ECH associated protein 1)
- MIR143 (microRNA 143)
- MIR31 (microRNA 31)
- NFE2L2 (NFE2 like bZIP transcription factor 2)
- PRKCE (protein kinase C epsilon)
- SP1 (Sp1 transcription factor)
- STAT1 (signal transducer and activator of transcription 1)
